Organism: Homo sapiens
Source: Enrichr library IDG Drug Targets 2022
Set type: protein targets of a drug or compound
Resource: https://drugcentral.org/

Genes (57):
HTR2B, OPRK1, HTR6, ADCY8, FYN, SCN3A, ADRA2C, ADCY3, CHRM5, SLC6A2, HTR1D, HTR2A, ADORA3, EGFR, TPR, PGRMC1, SCN2A, HTR1B, HTR1E, ADCY5, ADRA1D, AR, MC5R, HRH1, ERBB2,
CHRM4, HTR1A, HTR2C, SCN1A, SLC6A4, KCNK2, HRH2, SLC6A3, ADRA2A, DRD1, ADRA2B, HTR7, TACR2, DRD5, DRD3, CHRM3, ADRA1A, CHRM1, ADRA1B, HTR5A, ADCY4, ADRB3, OPRM1, SIGMAR1, KCNH2,
ADCY6, CHRM2, ADCY2, OPRD1, ADCY1, DRD2, DRD4

Gene set: Fluphenazine
